Phenotype: Elevated serum transaminases during infections
Species: Homo sapiens
Database: Human Phenotype Ontology gene annotations
Description: Elevations of the levels of SGOT (serum glutamic oxaloacetic transaminase) and SGPT (serum glutamic pyruvic transaminase) that occur during infections.
Identifier: HP:0008150
Parent terms: is a Elevated circulating hepatic transaminase concentration

Genes with this phenotype in their diseases (2):
- COG8 (component of oligomeric golgi complex 8): COG8-congenital disorder of glycosylation (OMIM:611182, 1/1)
- ALG6 (ALG6 alpha-1,3-glucosyltransferase): ALG6-congenital disorder of glycosylation 1C (OMIM:603147)
